Organism: Xenopus tropicalis
Source: Gene Ontology annotations
Aspect: molecular function
Evidence codes: IBA biological aspect of ancestor; IEA electronic annotation

Genes annotated directly: enables, IEA; IBA (10):
slc9a1, slc9a2, slc9a2l, slc9a3, slc9a4, slc9a5, slc9a6, slc9a7, slc9a8, slc9a9

GO term: sodium:proton antiporter activity
Enables the transfer of a solute or solutes from one side of a membrane to the other according to the reaction: Na+(out) + H+(in) = Na+(in) + H+(out).
Identifier: GO:0015385
Synonyms: sodium/hydrogen antiporter activity; sodium:hydrogen antiporter activity; sodium:hydrogen exchange activity; sodium:hydrogen exchanger
Parent terms: is a sodium ion transmembrane transporter activity; is a metal cation:proton antiporter activity
